Organism: Rattus norvegicus
Source: miEAA, miRWalk GO mature

microRNAs (1):
rno-miR-132-3p

microRNA set: GO0006342 chromatin silencing
